Organism: Arabidopsis thaliana
Source: AGRIS AtRegNet

DAP-seq targets, PMID 27203113 (2245):
4CL1, 4CL3, AAE5, AAP6, AAP8, AAT, ABCA2, ABCA4, ABCB11, ABCB12, ABCB15, ABCB2, ABCB20, ABCC4, ABCF1, ABCG18, ABCG22, ABCG31, ABCG4, ABCG40, ABCG8, ABF1, ABI2, ABI4, ABO5,
ABS2, ACBP2, ACD1, ACD11, ACDO1, ACX2, ADC2, ADF5, ADS1, ADSS, ADT5, ADT6, AFH1, AFH14, AGO2, AGO3, AGP21, AGP31, AGP4, AGT2, AHG2, AHL1, AHL19, AHL22, AIL5,
AK-HSDH II, AK-LYS1, AKINBETA1, AKN2, ALPHA DOX2, AMT1;1, AMT1;3, AMT1;4, AMT2, AN, ANL2, AP2, APC8, APL, APRR2, ARA12, ARP6, ARR3, ARR4, AS2, ASA2, ASHR2, AT-HSFB2B, AT1G01250, AT1G01320,
AT1G01453, AT1G01540, AT1G01770, AT1G01810, AT1G01980, AT1G01990, AT1G02060, AT1G02110, AT1G02370, AT1G02391, AT1G02405, AT1G02550, AT1G02650, AT1G02700, AT1G02710, AT1G02810, AT1G02960, AT1G03050, AT1G03230, AT1G03260, AT1G03440, AT1G03730, AT1G03830, AT1G04000, AT1G04360,
AT1G04445, AT1G04778, AT1G04800, AT1G04930, AT1G05020, AT1G05070, AT1G05270, AT1G05280, AT1G05291, AT1G05577, AT1G06002, AT1G06380, AT1G07135, AT1G07280, AT1G07728, AT1G07830, AT1G08210, AT1G08315, AT1G08390, AT1G09010, AT1G09176, AT1G09520, AT1G09750, AT1G10020, AT1G10120,
AT1G10280, AT1G10350, AT1G10770, AT1G10880, AT1G11210, AT1G11220, AT1G11360, AT1G11380, AT1G11540, AT1G11740, AT1G11930, AT1G11940, AT1G12030, AT1G12320, AT1G12330, AT1G12380, AT1G12500, AT1G12570, AT1G12630, AT1G12810, AT1G13609, AT1G13610, AT1G13820, AT1G14200, AT1G14230,
AT1G14330, AT1G14345, AT1G14470, AT1G14730, AT1G14780, AT1G15165, AT1G15230, AT1G15710, AT1G15800, AT1G15830, AT1G15840, AT1G16500, AT1G16510, AT1G16650, AT1G16870, AT1G17160, AT1G17620, AT1G18280, AT1G18680, AT1G18830, AT1G19020, AT1G19110, AT1G19170, AT1G19320, AT1G19485,
AT1G19620, AT1G19960, AT1G20290, AT1G20310, AT1G20370, AT1G20490, AT1G20740, AT1G20790, AT1G20925, AT1G20940, AT1G21140, AT1G21326, AT1G21327, AT1G21440, AT1G21475, AT1G21580, AT1G21770, AT1G22030, AT1G22230, AT1G22410, AT1G22460, AT1G22540, AT1G22600, AT1G22610, AT1G22882,
AT1G23040, AT1G23170, AT1G23205, AT1G23300, AT1G23390, AT1G24310, AT1G24350, AT1G25510, AT1G25550, AT1G26090, AT1G26100, AT1G26200, AT1G26450, AT1G27040, AT1G27090, AT1G27210, AT1G27590, AT1G27670, AT1G27710, AT1G27880, AT1G27930, AT1G27990, AT1G28140, AT1G28390, AT1G28395,
AT1G28630, AT1G29090, AT1G29195, AT1G29660, AT1G29760, AT1G29790, AT1G30260, AT1G30720, AT1G30730, AT1G30740, AT1G30780, AT1G30795, AT1G30800, AT1G31310, AT1G31780, AT1G32190, AT1G32360, AT1G32740, AT1G32760, AT1G32920, AT1G33110, AT1G33250, AT1G34200, AT1G34315, AT1G34570,
AT1G34580, AT1G35780, AT1G36980, AT1G37933, AT1G42480, AT1G43245, AT1G44191, AT1G44224, AT1G44414, AT1G45110, AT1G45211, AT1G47470, AT1G47900, AT1G48200, AT1G48280, AT1G48610, AT1G48750, AT1G48960, AT1G49260, AT1G49580, AT1G49650, AT1G49900, AT1G50270, AT1G51310, AT1G51370,
AT1G51540, AT1G51580, AT1G51650, AT1G51910, AT1G52087, AT1G52140, AT1G52320, AT1G52750, AT1G53080, AT1G53330, AT1G53610, AT1G53620, AT1G53645, AT1G53760, AT1G53785, AT1G54200, AT1G54930, AT1G55890, AT1G56145, AT1G56190, AT1G56210, AT1G56500, AT1G56540, AT1G57770, AT1G60020,
AT1G60290, AT1G61730, AT1G61920, AT1G61930, AT1G62050, AT1G62240, AT1G62422, AT1G62970, AT1G62981, AT1G63040, AT1G63550, AT1G63850, AT1G63980, AT1G64107, AT1G64180, AT1G64380, AT1G64450, AT1G64500, AT1G64530, AT1G64560, AT1G64590, AT1G65070, AT1G65230, AT1G65710, AT1G65760,
AT1G66130, AT1G66190, AT1G66480, AT1G66820, AT1G66890, AT1G67035, AT1G67570, AT1G67590, AT1G67700, AT1G67792, AT1G67860, AT1G67865, AT1G67890, AT1G68110, AT1G68200, AT1G68440, AT1G68580, AT1G68710, AT1G70000, AT1G70380, AT1G70620, AT1G70750, AT1G71170, AT1G71180, AT1G71280,
AT1G71850, AT1G72210, AT1G72270, AT1G72460, AT1G72500, AT1G72530, AT1G72790, AT1G72800, AT1G72810, AT1G73110, AT1G73320, AT1G73480, AT1G73550, AT1G73560, AT1G73810, AT1G73850, AT1G73885, AT1G74330, AT1G75000, AT1G75050, AT1G75160, AT1G75230, AT1G75388, AT1G75770, AT1G75900,
AT1G75960, AT1G75970, AT1G76270, AT1G76360, AT1G77200, AT1G77330, AT1G77790, AT1G77855, AT1G78110, AT1G78265, AT1G78310, AT1G78410, AT1G78830, AT1G78910, AT1G78995, AT1G79245, AT1G79420, AT1G79630, AT1G79870, AT1G79915, AT1G80030, AT1G80130, AT1G80325, AT1G80540, AT1G80580,
AT1G80610, AT2G01008, AT2G01010, AT2G01023, AT2G01275, AT2G01410, AT2G01480, AT2G01610, AT2G02061, AT2G02148, AT2G02370, AT2G02410, AT2G03240, AT2G03250, AT2G04090, AT2G04100, AT2G04190, AT2G04790, AT2G05340, AT2G05580, AT2G05790, AT2G05810, AT2G05920, AT2G06822, AT2G07505,
AT2G07704, AT2G07733, AT2G07806, AT2G08986, AT2G11005, AT2G11350, AT2G11890, AT2G12462, AT2G13422, AT2G13440, AT2G14760, AT2G14860, AT2G15440, AT2G15580, AT2G15630, AT2G16050, AT2G16710, AT2G17030, AT2G17110, AT2G17860, AT2G18245, AT2G18820, AT2G18900, AT2G19120, AT2G19310,
AT2G19572, AT2G20030, AT2G20050, AT2G20110, AT2G20350, AT2G20560, AT2G20920, AT2G20950, AT2G21290, AT2G21780, AT2G22200, AT2G22270, AT2G22530, AT2G22590, AT2G22600, AT2G22660, AT2G22900, AT2G23060, AT2G23100, AT2G23321, AT2G23390, AT2G23672, AT2G23690, AT2G24255, AT2G24395,
AT2G24550, AT2G24580, AT2G25130, AT2G25450, AT2G25570, AT2G25760, AT2G25790, AT2G25800, AT2G26135, AT2G27080, AT2G27130, AT2G27180, AT2G27260, AT2G27290, AT2G27310, AT2G27580, AT2G27830, AT2G28450, AT2G28600, AT2G28780, AT2G28810, AT2G28920, AT2G29670, AT2G30300, AT2G30320,
AT2G30560, AT2G31018, AT2G31410, AT2G31585, AT2G31920, AT2G31990, AT2G32415, AT2G32600, AT2G33000, AT2G33160, AT2G33180, AT2G33320, AT2G33550, AT2G33847, AT2G34355, AT2G34510, AT2G34540, AT2G34740, AT2G34810, AT2G34970, AT2G35040, AT2G35075, AT2G35260, AT2G35390, AT2G35430,
AT2G35570, AT2G35640, AT2G35900, AT2G35920, AT2G35945, AT2G36026, AT2G36030, AT2G36220, AT2G36360, AT2G36680, AT2G37000, AT2G37110, AT2G37140, AT2G37310, AT2G37370, AT2G37400, AT2G37530, AT2G37880, AT2G38070, AT2G38090, AT2G38100, AT2G38240, AT2G38330, AT2G39020, AT2G39980,
AT2G40020, AT2G40400, AT2G40450, AT2G40760, AT2G41130, AT2G41225, AT2G41233, AT2G41750, AT2G41810, AT2G41905, AT2G41990, AT2G42150, AT2G42350, AT2G42650, AT2G42660, AT2G42760, AT2G43260, AT2G43480, AT2G43800, AT2G44130, AT2G44255, AT2G44578, AT2G44820, AT2G44925, AT2G45315,
AT2G45460, AT2G45620, AT2G45630, AT2G45685, AT2G45750, AT2G46300, AT2G46320, AT2G46490, AT2G46730, AT2G46900, AT2G46915, AT2G46930, AT2G47280, AT2G47310, AT2G47360, AT2G47480, AT2G47530, AT2G47560, AT2G47844, AT2G47870, AT2G47970, AT2G48030, AT2G48080, AT2G48160, AT3G01490,
AT3G01630, AT3G01705, AT3G01730, AT3G01760, AT3G01850, AT3G02100, AT3G02420, AT3G02640, AT3G02740, AT3G02910, AT3G03000, AT3G03240, AT3G03350, AT3G03440, AT3G03550, AT3G03680, AT3G03890, AT3G04140, AT3G04500, AT3G04590, AT3G04600, AT3G04640, AT3G04930, AT3G05470, AT3G05545,
AT3G05570, AT3G05937, AT3G05990, AT3G06130, AT3G06310, AT3G06570, AT3G06750, AT3G06770, AT3G06780, AT3G06840, AT3G07120, AT3G07230, AT3G07310, AT3G07340, AT3G07440, AT3G07510, AT3G07540, AT3G07565, AT3G07910, AT3G08030, AT3G08530, AT3G08630, AT3G08640, AT3G09000, AT3G09030,
AT3G09060, AT3G09160, AT3G09180, AT3G09430, AT3G09580, AT3G09630, AT3G09735, AT3G10030, AT3G10040, AT3G10350, AT3G10470, AT3G10720, AT3G10760, AT3G10986, AT3G11420, AT3G11560, AT3G11580, AT3G11640, AT3G11690, AT3G12050, AT3G12502, AT3G13140, AT3G13175, AT3G13760, AT3G13780,
AT3G13800, AT3G13965, AT3G14060, AT3G14067, AT3G14320, AT3G14480, AT3G15110, AT3G15530, AT3G15640, AT3G15680, AT3G15780, AT3G16175, AT3G16280, AT3G16300, AT3G16330, AT3G16350, AT3G16510, AT3G17090, AT3G17460, AT3G17720, AT3G17830, AT3G17950, AT3G18145, AT3G18190, AT3G18230,
AT3G18235, AT3G18360, AT3G18560, AT3G18930, AT3G18950, AT3G19100, AT3G19120, AT3G19320, AT3G19480, AT3G19520, AT3G19680, AT3G19690, AT3G20015, AT3G20170, AT3G20395, AT3G20640, AT3G20990, AT3G21030, AT3G21040, AT3G21100, AT3G21215, AT3G21300, AT3G21755, AT3G22072, AT3G22100,
AT3G22800, AT3G22968, AT3G22970, AT3G23170, AT3G23450, AT3G23940, AT3G24040, AT3G24480, AT3G24570, AT3G24600, AT3G24710, AT3G24860, AT3G25030, AT3G25240, AT3G25577, AT3G25590, AT3G25600, AT3G25700, AT3G25805, AT3G25950, AT3G26130, AT3G26147, AT3G26510, AT3G26700, AT3G26750,
AT3G26770, AT3G26775, AT3G26950, AT3G27130, AT3G27250, AT3G27330, AT3G27416, AT3G27770, AT3G28200, AT3G28270, AT3G28330, AT3G28720, AT3G28950, AT3G29300, AT3G29776, AT3G30380, AT3G30416, AT3G30715, AT3G30743, AT3G30750, AT3G31955, AT3G33055, AT3G33058, AT3G33103, AT3G33575,
AT3G41761, AT3G41979, AT3G42660, AT3G43110, AT3G43520, AT3G43540, AT3G43660, AT3G44140, AT3G44150, AT3G44326, AT3G44400, AT3G44705, AT3G44830, AT3G44950, AT3G45110, AT3G45230, AT3G45770, AT3G45900, AT3G46080, AT3G46280, AT3G46370, AT3G46420, AT3G46570, AT3G47890, AT3G48240,
AT3G48490, AT3G48510, AT3G48800, AT3G48960, AT3G48980, AT3G49220, AT3G49370, AT3G49490, AT3G49640, AT3G49645, AT3G49820, AT3G49900, AT3G50140, AT3G50340, AT3G50590, AT3G50790, AT3G50800, AT3G51290, AT3G51450, AT3G51560, AT3G51720, AT3G52105, AT3G52260, AT3G52440, AT3G52470,
AT3G52605, AT3G52610, AT3G52760, AT3G52860, AT3G52960, AT3G53380, AT3G53730, AT3G53840, AT3G53950, AT3G53960, AT3G54130, AT3G54270, AT3G54290, AT3G54470, AT3G54510, AT3G54630, AT3G55020, AT3G55420, AT3G55430, AT3G55600, AT3G55690, AT3G55700, AT3G55720, AT3G55760, AT3G55840,
AT3G56810, AT3G57210, AT3G57220, AT3G57500, AT3G57540, AT3G57830, AT3G58050, AT3G58140, AT3G58390, AT3G58450, AT3G58470, AT3G58610, AT3G58630, AT3G58660, AT3G58760, AT3G58795, AT3G59052, AT3G59068, AT3G59130, AT3G59300, AT3G59980, AT3G60110, AT3G60200, AT3G60270, AT3G60300,
AT3G60320, AT3G60410, AT3G60780, AT3G60980, AT3G61020, AT3G61180, AT3G61185, AT3G61550, AT3G61678, AT3G61820, AT3G61870, AT3G61920, AT3G62140, AT3G62200, AT3G62570, AT3G62620, AT3G62710, AT3G63390, AT4G00390, AT4G00890, AT4G01328, AT4G01410, AT4G01460, AT4G01575, AT4G01650,
AT4G01730, AT4G02100, AT4G02370, AT4G02820, AT4G02940, AT4G03100, AT4G03150, AT4G03460, AT4G03480, AT4G03890, AT4G04120, AT4G04340, AT4G04925, AT4G05090, AT4G06550, AT4G06650, AT4G06700, AT4G07950, AT4G08867, AT4G09830, AT4G10170, AT4G10950, AT4G11040, AT4G11211, AT4G11870,
AT4G12050, AT4G12450, AT4G12980, AT4G13000, AT4G13100, AT4G13270, AT4G13370, AT4G13720, AT4G14230, AT4G14240, AT4G14301, AT4G14720, AT4G14820, AT4G14900, AT4G14970, AT4G15080, AT4G15160, AT4G15755, AT4G16070, AT4G16140, AT4G16267, AT4G16380, AT4G16500, AT4G16563, AT4G16750,
AT4G16790, AT4G17440, AT4G17540, AT4G17680, AT4G17790, AT4G17840, AT4G17950, AT4G17975, AT4G18300, AT4G18460, AT4G18650, AT4G18660, AT4G18670, AT4G19150, AT4G19390, AT4G19830, AT4G19900, AT4G20080, AT4G20390, AT4G20820, AT4G20920, AT4G21437, AT4G21740, AT4G21820, AT4G22066,
AT4G22290, AT4G22360, AT4G22770, AT4G22810, AT4G22830, AT4G23500, AT4G23530, AT4G23540, AT4G23870, AT4G24050, AT4G24110, AT4G24175, AT4G24610, AT4G24760, AT4G24840, AT4G24970, AT4G24977, AT4G25170, AT4G25320, AT4G25410, AT4G25585, AT4G25770, AT4G25835, AT4G26310, AT4G26480,
AT4G26542, AT4G26550, AT4G26680, AT4G27240, AT4G27250, AT4G27350, AT4G27510, AT4G27530, AT4G28020, AT4G28330, AT4G29200, AT4G29240, AT4G29250, AT4G29310, AT4G29630, AT4G29640, AT4G29650, AT4G29700, AT4G29890, AT4G29905, AT4G30072, AT4G30230, AT4G30370, AT4G31010, AT4G31080,
AT4G31180, AT4G31250, AT4G31890, AT4G32030, AT4G32785, AT4G32920, AT4G33230, AT4G33440, AT4G33467, AT4G33970, AT4G34215, AT4G34265, AT4G34290, AT4G34310, AT4G34480, AT4G35070, AT4G35150, AT4G35730, AT4G36420, AT4G36750, AT4G36988, AT4G37380, AT4G37445, AT4G37520, AT4G37660,
AT4G37895, AT4G37900, AT4G38040, AT4G38090, AT4G38552, AT4G38640, AT4G38710, AT4G38760, AT4G39050, AT4G39240, AT4G39700, AT4G39795, AT4G39880, AT4G39955, AT5G01250, AT5G01670, AT5G01880, AT5G01890, AT5G02140, AT5G02160, AT5G02430, AT5G02590, AT5G02970, AT5G03377, AT5G03660,
AT5G03870, AT5G04000, AT5G04170, AT5G04310, AT5G04480, AT5G04500, AT5G04700, AT5G04760, AT5G04970, AT5G05090, AT5G05230, AT5G05550, AT5G05910, AT5G06280, AT5G06380, AT5G07020, AT5G07140, AT5G07315, AT5G07360, AT5G07490, AT5G07572, AT5G07650, AT5G08240, AT5G08400, AT5G08540,
AT5G08580, AT5G08720, AT5G09560, AT5G09850, AT5G09976, AT5G10060, AT5G10130, AT5G10340, AT5G10700, AT5G10770, AT5G10780, AT5G11230, AT5G11310, AT5G11350, AT5G11416, AT5G11550, AT5G11710, AT5G11840, AT5G11940, AT5G11990, AT5G12270, AT5G12340, AT5G12930, AT5G13100, AT5G13260,
AT5G13520, AT5G13720, AT5G13760, AT5G14011, AT5G14110, AT5G14230, AT5G14370, AT5G14440, AT5G14690, AT5G14720, AT5G14730, AT5G15060, AT5G15870, AT5G16200, AT5G16235, AT5G16250, AT5G16340, AT5G16350, AT5G16740, AT5G16860, AT5G17040, AT5G17070, AT5G17350, AT5G17540, AT5G17560,
AT5G17670, AT5G18180, AT5G18210, AT5G18350, AT5G19050, AT5G19090, AT5G19095, AT5G19100, AT5G19110, AT5G19290, AT5G19340, AT5G19370, AT5G19570, AT5G19900, AT5G19930, AT5G20110, AT5G20200, AT5G20740, AT5G20870, AT5G21020, AT5G21280, AT5G21960, AT5G21970, AT5G22150, AT5G22310,
AT5G22340, AT5G22580, AT5G22730, AT5G22850, AT5G22870, AT5G23100, AT5G23170, AT5G23250, AT5G23575, AT5G23680, AT5G23850, AT5G23870, AT5G23920, AT5G23930, AT5G24000, AT5G24155, AT5G24230, AT5G24318, AT5G24430, AT5G24500, AT5G24570, AT5G24580, AT5G25070, AT5G25265, AT5G25800,
AT5G25940, AT5G26010, AT5G26330, AT5G26600, AT5G26622, AT5G26680, AT5G26960, AT5G27370, AT5G27690, AT5G27900, AT5G27970, AT5G27980, AT5G28040, AT5G28300, AT5G28750, AT5G33441, AT5G35170, AT5G35660, AT5G35970, AT5G36210, AT5G37445, AT5G37670, AT5G38197, AT5G38212, AT5G38370,
AT5G38460, AT5G38720, AT5G38830, AT5G38980, AT5G38990, AT5G39020, AT5G39785, AT5G40150, AT5G41620, AT5G41800, AT5G41940, AT5G42250, AT5G43020, AT5G43590, AT5G43870, AT5G44060, AT5G44080, AT5G44170, AT5G44260, AT5G44450, AT5G44540, AT5G44570, AT5G44680, AT5G44760, AT5G45180,
AT5G45200, AT5G45700, AT5G46390, AT5G46730, AT5G47050, AT5G47090, AT5G47550, AT5G48110, AT5G48360, AT5G48590, AT5G48710, AT5G49138, AT5G49280, AT5G49530, AT5G49555, AT5G49560, AT5G49700, AT5G49840, AT5G49920, AT5G50000, AT5G50350, AT5G50360, AT5G50450, AT5G50860, AT5G51770,
AT5G51900, AT5G52030, AT5G52050, AT5G52420, AT5G52530, AT5G52660, AT5G53080, AT5G53270, AT5G54300, AT5G54400, AT5G54540, AT5G54870, AT5G55060, AT5G55180, AT5G55210, AT5G55507, AT5G55580, AT5G55893, AT5G56880, AT5G56980, AT5G57070, AT5G57080, AT5G57290, AT5G57410, AT5G57510,
AT5G57770, AT5G58210, AT5G58400, AT5G58490, AT5G58520, AT5G58680, AT5G58900, AT5G59050, AT5G59070, AT5G59170, AT5G59770, AT5G59970, AT5G60060, AT5G60460, AT5G60700, AT5G60800, AT5G60840, AT5G61412, AT5G61490, AT5G61550, AT5G61560, AT5G61865, AT5G62080, AT5G62210, AT5G62280,
AT5G62370, AT5G62650, AT5G62720, AT5G62730, AT5G62865, AT5G62900, AT5G62930, AT5G63690, AT5G64230, AT5G64320, AT5G64420, AT5G64430, AT5G64710, AT5G65180, AT5G65570, AT5G65660, AT5G65860, AT5G65900, AT5G65925, AT5G66440, AT5G66560, AT5G66770, AT5G66810, AT5G66860, AT5G67000,
AT5G67010, AT5G67020, AT5G67170, AT5G67411, AT5G67430, AT5G67510, AT5G67540, ATAF1, ATG8G, ATH9, ATHB13, ATL2, ATL5, ATL8, ATLP-1, ATNTT2, ATPD, ATPI4K ALPHA, ATPMEPCRB, ATPMEPCRD, ATRER1C1, ATS1, AtS40-3, ATSAC1, ATX2,
ATZW10, AUG7, AUX1, AVA-P4, AVP1, B73, BAG1, BAT1, BBX12, BBX14, BBX18, BBX19, BBX26, BCAT3, BEH3, BEL1, BEN1, BGAL10, BGAL14, BGAL16, BGAL8, BGLU46, BKI1, BLH2, BLH4,
BMY2, BOP1, BPC1, BPC5, BRXL4, BSK1, BSL2, BTI1, BTS, BXL3, bZIP44, BZIP60, BZR1, C/VIF2, CalS7, CAMBP25, Cand7, CAO, CAT6, CAX2, CBF1, CBF2, CBSX4, CCB3, CCD7,
CCR1, CCR3, CCS, CDA1, CDC48C, CEJ1, CHC1, CHX16, CHX25, CID11, CID12, CINV1, CIPK15, CIPK18, CIPK22, CIPK25, CIPK4, CIPK5, CIPK7, CKB1, ckl12, CKX2, CKX3, CKX4, CKX7,
CLE12, CLE17, CLE43, CLE8, CLH1, CLPB3, CLS, CLT3, CMPG2, CNGC4, COAD, COL4, COL5, COPT3, CORI3, CP1, CP33, CPD, cpHsc70-1, CPK13, CPK16, CPNIFS, CPSF160, CRF1, CRF2,
CRF5, CRF8, CRF9, CRK27, CRR42, CRY3, CSDP1, CSLC12, CSLD4, CSLE1, CSN6A, CSP3, CSP41A, CTR1, CUC2, CW9, CWINV5, CXE17, CYCD5;1, CYP71B21, CYP735A2, CYP78A7, CYP78A9, CYP81D4, CYP81D5,
CYP81D8, CYP81F2, CYP81G1, CYP86A2, CYP86B1, CYP89A2, CYP89A3, CYP94B3, DAA1, DAU2, DCI1, DCL1, DDF1, DEAR3, DEG15, DHAR3, DHNAT2, DHS1, DIC2, DIC3, DIN10, DJ1F, DOT1, DREB1A, E1 ALPHA,
E2F3, EC1.5, ECI1, ECP63, EDA8, EDA9, EDD1, EDL3, EIF2, EIF4B2, eIFiso4G2, EIP9, ELC, ELC-Like, ELF7, EMB1135, emb1796, EMB2219, EMB2421, emb2737, EMB2752, EMB2766, EMB2771, EMB2794, EMB2820,
EMB3003, EMB3131, EMB3135, EMB3143, ENODL17, ENODL19, ENODL6, ERD5, ERF-1, ERF10, ERF104, ERF11, ERF12, ERF13, ERF2, ERF38, ERF4, ERF6, ERF8, ERL2, ERS2, ESE2, EXL5, EXL6, EXO70D3,
EXO84B, EXP3, EXPA12, EXPA14, EXPA16, EXPA5, EXPA7, EXPA8, EXPB1, FAC1, FAP1, FBA4, FBH4, FBL17, FCA, FH4, FIP2, FLA1, FLA12, FLA17, FLA2, FLA8, FOLT1, FP3, FRA1,
FRB1, FRI, FRUCT5, FTRA1, ftsh10, FUM1, G1, GA3OX2, GAE2, GAE3, GAE5, GAE6, GAI, GALS2, GATA1, GATA12, GATA19, GATA2, GATA9, GATL2, GATL3, GATL5, GATL7, GAUT3, GCR1,
GDPD4, GDU1, GDU4, GEA6, GEK1, GGPS6, GH3.1, GH9A1, GH9B13, GH9B5, GH9B6, GH9B8, GH9C2, GIK, GIP1, GL3, GLDH, GLK2, GLP10, GLR3.6, GLT1, GolS1, GolS10, GP ALPHA 1, GPAT5,
GPAT6, GPP1, GPT, GR, GR1, GRP2, GRP23, GRP2B, GRP7, GS1, GSL05, GSL1, GSTU13, GT18, GT2, GTE7, GTF2H2, GTL1, GUN4, HA5, HAE, HAG1, HAI1, HAM2, HAM3,
HAT9, HB-3, HB-7, HB22, HB23, HB25, HB27, HB31, HB33, HB34, HB4, HB5, HB6, HBP5, HCEF1, HCF243, HDG1, HEB1, HEC1, HEC2, HEC3, HIT3, HKL1, HKL3, HLS1,
HMT-1, HOG1, HON5, HOS3-1, HP6, HRD, HSD3, HSD5, HSD6, HSF1, HSF4, HSFB4, HSI2, HUA1, HVA22K, HXK2, HYR1, IAGLU, IAMT1, IAR4, IBR10, ICK3, ICL, IDD12, IGMT1,
IM, IMD1, IMD2, IMD3, IMS1, IND, INT2, IPT3, IPT5, IQD18, IQD19, iqd21, IQD22, IQD25, IQD27, iqd8, IRE1A, IRT2, IRX15-L, JAZ12, JAZ6, JMJD5, JP630, JRG21, KAT3,
KCS2, KCS5, KDTA, KINESIN-13A, KLCR1, KNAT1, KNAT3, KNAT4, KOR2, KRP2, KRP6, KUF1, KUP11, KUP5, LAC1, LAC10, LACS6, LARP1b, LARP1c, LARP6c, LAX1, LBD11, LBD13, LBD18, LBD20,
LBD37, LBD4, LCBK2, LCR66, LEA4-5, LECRKA4.1, LEW3, LFR, LFY, LGO, LGT9, LHT7, LOH1, LOL1, LOX5, LPA3, LRP1, LRX2, LRX3, LSH1, LSU1, LSU2, LSU3, LTA2, LTI65,
LTP, LUL1, LUL3, LUL4, LYK5, MAA3, MAKR3, MAP1D, MAP65-8, MAP70-1, MAPKKK15, MAPKKK16, MAPKKK18, MAPKKK19, MAPKKK20, MAX2, MBD8, MC2, MCM4, MCM5, MDHAR, MED22B, MED6, MEE12, MEE23,
MEE32, MEE59, MEE9, MES15, MES5, MGT4, MGT5, MIF2, MIF3, Mik, MIR169i, MIR447a, MIR776, MIZ1, MKS1, MPPBETA, MRH2, MRN1, MRPL11, MS5, MSH7, MTA, mtLPD2, MTO1, MUG3,
MYB0, MYB102, MYB12, MYB120, MYB3R-4, MYB70, MYB73, MYBL2, MYBR1, MYC2, NAC032, NAC070, NAC075, NAC2, NADP-ME4, NAGK, NAGS2, NAM, NANA, NAP7, NCED2, NCED3, NCED5, NCED9, NDL1,
NDP1, NDPK2, NDT1, NEF1, NF-YB5, NF-YC13, NF-YC6, NF-YC7, NFU2, NHD1, NHL12, NHL2, NHL3, NIA2, NIP6;1, NPH3, NPX1, NRAMP1, NRT1.1, NRT2.5, NRT2.7, NTRA, NTRB, NTT, NUDX23,
NUDX25, NVL, OBP4, OFP1, OFP11, OFP12, OFP13, OFP15, OFP16, OFP6, OFP7, OPCL1, OPS, OPT6, ORA47, ORP1C, ORP4A, OSM34, OTP43, OVA5, P5CS1, PAA1, PAA2, PAB3, PAB8,
PAD3, PAD4, PAL2, PAO3, PAP23, PAP9, PARVUS, PBRP, PC1, PCFS4, PCL1, PCNA1, PCS1, PD1, PDC3, PDCB4, PDCB5, PDE331, PDS1, PDX2, PE11, pEARLI4, PEP, PER64, PERK13,
PERK14, PERK5, PERK8, PERK9, PEX5, PEX7, PFC1, PG1, PG2, PGDH, PGP1, PHB3, PHB4, PHOT1, Phox4, PHR2, PHS1, PHT1;5, PHT3;2, PHT4;2, PHT4;3, PHYD, PIF4, PIFI, PIL5,
PIN1, PIN4, PIN6, PIP2A, PIRL9, PLA-I{beta]2, PLC8, PLDP2, PLP6, PLP8, PLP9, PLSP1, PMAT2, PME1, PME2, PME3, PMSR2, PnsL2, PP2-A15, PP2-B1, PP2-B11, PP2CA, PPa6, pPLAIIIbeta, PR5,
PRA1.B1, PRA1.B3, PRA1.E, PREP1, PREP2, PRF1, PRF3, PRF5, PRL1, PRMT10, PRMT3, PRR1, PRS3, PS1, PSAD-1, PSAD-2, PSAH-1, PSAT1, PSB27, PSBO2, PSBP-1, PSBP-2, PTAC13, PTAC17, PTP1,
PUB19, PUB25, PUB26, PUB29, PUB39, PUM13, PUM20, PUP4, PXY, PYD1, PYD4, PYL13, PYL4, PYL7, QKY, QWRF2, QWRF6, RAB18, RABA1g, RABA5d, RAD23C, RALF23, RAP2.1, RAP2.10, RAP2.4,
RAP2.9, RAPTOR1, RAV1, RBE, RBP45B, RBP47C, RBP47C', RCF3, RDUF2, REF6, RFC3, RGL2, RH8, RHA3A, RHA3B, RHL2, RHS17, RKL1, RLK4, RLK902, RLP51, RLP57, ROD1, ROH1, ROP9,
ROPGEF12, ROS3, RP1, RPA2, RPL4, RPT6A, RS2Z32, RSW10, RSZ22, RTFL8, RUP2, RUS1, SAG21, SAMBA, SAUR21, SCA3, SCL8, SCO3, SCR, SDH2-2, SDP6, SEC15B, SELT, SERAT2;1, SESA5,
SETH6, SHR, SHS1, SHV2, SHW1, SIB1, SIEL, SIM, SK13, SK20, SK21, SKOR, sks10, sks5, SLD5, SLP2, SMT3, SOB3, SOM, SOS5, SPL8, SPP, SPX3, SPX4, SQE2,
SQE3, SR1, SRP3, SRS, SRS6, STIPL1, STN8, STP12, STT3A, SULTR3;2, SUS2, SUVR2, SWEET7, SWEETIE, SWI3C, SYN1, TAA1, TAAC, TAF11b, TAF15b, TAG1, TBL27, TBL41, TBL5, TCP11,
TCP14, TCP2, TCP3, TCP4, TCP8, TCP9, TDT, TED4, TEL2, TET12, TET13, TET15, TFL2, TH1, THE1, Tic22-IV, TIC55-II, TIM, TIM23-1, TIM44-1, TINY2, TIP2;2, TLP-3, TLP11, TLP8,
TMAC2, TMM, TMN1, tny, TOM22-V, TOM40, TPR14, TPS03, TPS11, TPX1, TRM10, TRM11, TRM25, TRM27, TRP1, TT4, TT5, TTA1, U11/U12-31K, UBP17, UBP18, UCC3, UDG4, UGE2, UGT78D1,
UGT78D3, UGT84A4, UGT88A1, UGT89B1, UMAMIT11, UMAMIT2, UMAMIT9, UNE1, UNE17, VAR3, VAT1, VFB3, VPS35C, WAG1, WAKL2, WAT1, WAVH1, WOX12, WOX13, WOX14, WOX8, WRKY14, WRKY15, WRKY2, WRKY28,
WRKY29, WRKY35, WRKY54, WRKY57, WRKY58, WRKY6, WRKY61, WUS, XK-2, XLG2, XRN2, Y14, YLS5, YUC1, YUC3, YUC6, ZAT7, ZFP5, ZIP5, ZWI

Transcription factor: RAP2.6 (AT1G43160)
